# KCNC4

Organism: Homo sapiens
Source: Harmonizome dataset Pathway Commons Protein-Protein Interactions
Set type: interacting protein
Association: protein-protein associations from low-throughput or high-throughput protein-protein interaction data
Measurement: association by data aggregation

potassium channel, voltage gated Shaw related subfamily C, member 4. The Shaker gene family of Drosophila encodes components of voltage-gated potassium channels and is comprised of four subfamilies. Based on sequence similarity, this gene is similar to the Shaw subfamily. The protein encoded by this gene belongs to the delayed rectifier class of channel proteins and is an integral membrane protein that mediates the voltage-dependent potassium ion permeability of excitable membranes. It generates atypical voltage-dependent transient current that may be important for neuronal excitability. Multiple transcript variants have been found for this gene. [provided by RefSeq, Jul 2010] (NCBI Entrez Gene Database, 3749)

Genes (3):
- PRKCA (protein kinase C alpha)
- PRKCG (protein kinase C gamma)
- PRKCB (protein kinase C beta)

Link: http://www.ncbi.nlm.nih.gov/gene/3749
